microRNA set: HS-GAG degradation
Species: Homo sapiens
Database: miEAA, miRPathDB Reactome mature

microRNAs (1):
hsa-miR-190a-5p
